Organism: Homo sapiens
Source: miEAA, GO Annotations indirect mature

microRNAs (139):
hsa-miR-6507-5p hsa-miR-30c-1-3p hsa-miR-4728-5p hsa-miR-320b hsa-miR-186-3p hsa-miR-4478 hsa-miR-7155-3p hsa-miR-1294 hsa-miR-4257 hsa-miR-6814-5p hsa-miR-4453 hsa-miR-3913-5p hsa-miR-1233-5p hsa-miR-6788-5p hsa-miR-450a-1-3p hsa-miR-4524a-3p hsa-miR-486-3p hsa-miR-4463 hsa-miR-324-3p hsa-miR-4310 hsa-miR-302a-3p hsa-miR-9-5p hsa-miR-4481 hsa-miR-106a-5p hsa-miR-6867-5p
hsa-miR-520b-3p hsa-miR-8070 hsa-miR-20b-5p hsa-miR-302d-3p hsa-miR-331-3p hsa-miR-7157-5p hsa-miR-4316 hsa-miR-4267 hsa-let-7f-5p hsa-miR-519d-3p hsa-miR-671-5p hsa-miR-629-5p hsa-miR-1321 hsa-miR-370-5p hsa-miR-3929 hsa-miR-526b-3p hsa-miR-149-3p hsa-miR-520d-3p hsa-miR-520g-3p hsa-miR-2909 hsa-miR-4284 hsa-miR-30c-2-3p hsa-miR-4649-3p hsa-miR-4688 hsa-miR-193b-3p
hsa-miR-4722-5p hsa-miR-372-3p hsa-miR-6883-5p hsa-miR-4745-5p hsa-miR-6743-5p hsa-miR-3190-5p hsa-miR-6818-5p hsa-miR-455-3p hsa-miR-6778-5p hsa-miR-6785-5p hsa-miR-149-5p hsa-miR-6760-5p hsa-miR-1193 hsa-miR-4768-3p hsa-miR-6871-5p hsa-miR-7160-5p hsa-miR-940 hsa-miR-124-3p hsa-miR-3136-3p hsa-miR-92a-3p hsa-miR-15b-3p hsa-miR-192-5p hsa-miR-4731-5p hsa-miR-3926 hsa-miR-5196-5p
hsa-miR-877-3p hsa-miR-193a-3p hsa-miR-1225-3p hsa-miR-6780a-5p hsa-miR-512-3p hsa-miR-4323 hsa-miR-3689c hsa-miR-2467-3p hsa-miR-5589-5p hsa-miR-484 hsa-miR-520h hsa-miR-6893-5p hsa-miR-6779-5p hsa-miR-887-5p hsa-miR-6821-5p hsa-miR-3689b-3p hsa-miR-518a-5p hsa-miR-93-5p hsa-miR-1827 hsa-miR-302b-3p hsa-miR-197-3p hsa-miR-548aw hsa-miR-7977 hsa-miR-665 hsa-miR-145-5p
hsa-miR-338-3p hsa-miR-1296-5p hsa-miR-6808-5p hsa-miR-4739 hsa-miR-373-3p hsa-miR-6513-5p hsa-miR-548s hsa-miR-4524b-3p hsa-miR-490-3p hsa-miR-424-5p hsa-miR-3650 hsa-miR-215-5p hsa-miR-6799-5p hsa-miR-20a-5p hsa-miR-3689a-3p hsa-miR-1305 hsa-miR-520e-3p hsa-miR-30b-3p hsa-miR-302c-3p hsa-miR-4747-5p hsa-miR-4756-5p hsa-miR-24-3p hsa-miR-3162-5p hsa-miR-527 hsa-miR-1273h-5p
hsa-miR-150-5p hsa-miR-302e hsa-miR-5008-5p hsa-miR-520c-3p hsa-miR-4494 hsa-miR-17-5p hsa-miR-520a-3p hsa-miR-7106-5p hsa-miR-106b-5p hsa-miR-3122 hsa-miR-4329 hsa-miR-497-5p hsa-miR-503-5p hsa-miR-4538

microRNA set: actomyosin contractile ring (GO:0005826)
